# regulation of neurogenesis (GO:0050767)

Organism: Homo sapiens
Source: miEAA, GO Annotations indirect mature

microRNAs (653):
hsa-let-7a-2-3p, hsa-let-7a-3p, hsa-let-7b-3p, hsa-let-7b-5p, hsa-let-7c-5p, hsa-let-7f-1-3p, hsa-let-7g-3p, hsa-let-7i-5p, hsa-miR-1-3p, hsa-miR-100-5p, hsa-miR-101-3p, hsa-miR-103a-2-5p, hsa-miR-106a-5p, hsa-miR-106b-5p, hsa-miR-10a-3p, hsa-miR-10b-5p, hsa-miR-1205, hsa-miR-1207-5p, hsa-miR-1224-3p, hsa-miR-1226-3p, hsa-miR-1228-3p, hsa-miR-122b-3p, hsa-miR-122b-5p, hsa-miR-124-3p, hsa-miR-1245b-3p,
hsa-miR-1249-5p, hsa-miR-1255b-2-3p, hsa-miR-125a-3p, hsa-miR-125b-5p, hsa-miR-1264, hsa-miR-1266-5p, hsa-miR-127-5p, hsa-miR-1273h-5p, hsa-miR-1277-5p, hsa-miR-128-3p, hsa-miR-1281, hsa-miR-1285-3p, hsa-miR-1298-5p, hsa-miR-1301-3p, hsa-miR-1304-3p, hsa-miR-1306-5p, hsa-miR-1307-3p, hsa-miR-130a-3p, hsa-miR-130a-5p, hsa-miR-130b-3p, hsa-miR-130b-5p, hsa-miR-132-3p, hsa-miR-1321, hsa-miR-133a-3p, hsa-miR-134-3p,
hsa-miR-1343-3p, hsa-miR-1343-5p, hsa-miR-135a-5p, hsa-miR-135b-5p, hsa-miR-138-2-3p, hsa-miR-138-5p, hsa-miR-139-5p, hsa-miR-140-5p, hsa-miR-141-3p, hsa-miR-142-3p, hsa-miR-143-5p, hsa-miR-145-5p, hsa-miR-1468-3p, hsa-miR-1470, hsa-miR-148a-3p, hsa-miR-148b-3p, hsa-miR-149-3p, hsa-miR-149-5p, hsa-miR-150-3p, hsa-miR-151a-3p, hsa-miR-152-3p, hsa-miR-153-3p, hsa-miR-153-5p, hsa-miR-155-3p, hsa-miR-155-5p,
hsa-miR-15a-5p, hsa-miR-15b-5p, hsa-miR-16-5p, hsa-miR-17-5p, hsa-miR-181a-5p, hsa-miR-181b-5p, hsa-miR-181c-5p, hsa-miR-181d-5p, hsa-miR-1827, hsa-miR-183-3p, hsa-miR-186-5p, hsa-miR-187-5p, hsa-miR-1909-3p, hsa-miR-190a-3p, hsa-miR-1915-3p, hsa-miR-192-3p, hsa-miR-192-5p, hsa-miR-193b-3p, hsa-miR-194-5p, hsa-miR-195-5p, hsa-miR-196a-3p, hsa-miR-199a-3p, hsa-miR-199b-5p, hsa-miR-19a-3p, hsa-miR-19b-3p,
hsa-miR-200a-3p, hsa-miR-200a-5p, hsa-miR-202-5p, hsa-miR-203b-3p, hsa-miR-204-5p, hsa-miR-206, hsa-miR-208a-5p, hsa-miR-208b-5p, hsa-miR-20a-3p, hsa-miR-20a-5p, hsa-miR-20b-5p, hsa-miR-21-3p, hsa-miR-21-5p, hsa-miR-210-3p, hsa-miR-211-3p, hsa-miR-2113, hsa-miR-212-3p, hsa-miR-214-3p, hsa-miR-215-5p, hsa-miR-217-5p, hsa-miR-218-5p, hsa-miR-219a-1-3p, hsa-miR-221-3p, hsa-miR-221-5p, hsa-miR-222-3p,
hsa-miR-223-5p, hsa-miR-2276-3p, hsa-miR-2276-5p, hsa-miR-23a-3p, hsa-miR-23a-5p, hsa-miR-23b-3p, hsa-miR-23b-5p, hsa-miR-23c, hsa-miR-24-3p, hsa-miR-25-3p, hsa-miR-2681-3p, hsa-miR-2681-5p, hsa-miR-26b-5p, hsa-miR-27a-3p, hsa-miR-27b-3p, hsa-miR-27b-5p, hsa-miR-296-3p, hsa-miR-297, hsa-miR-29b-2-5p, hsa-miR-300, hsa-miR-301a-3p, hsa-miR-301b-3p, hsa-miR-302b-5p, hsa-miR-302d-5p, hsa-miR-302f,
hsa-miR-3074-5p, hsa-miR-30a-5p, hsa-miR-30b-3p, hsa-miR-30b-5p, hsa-miR-30c-1-3p, hsa-miR-30c-2-3p, hsa-miR-30c-5p, hsa-miR-30d-5p, hsa-miR-30e-5p, hsa-miR-3119, hsa-miR-3121-3p, hsa-miR-3121-5p, hsa-miR-3123, hsa-miR-3125, hsa-miR-3126-5p, hsa-miR-3133, hsa-miR-3135b, hsa-miR-3140-5p, hsa-miR-3144-3p, hsa-miR-3150a-3p, hsa-miR-3150b-3p, hsa-miR-3151-5p, hsa-miR-3159, hsa-miR-3160-3p, hsa-miR-3162-3p,
hsa-miR-3175, hsa-miR-3177-5p, hsa-miR-3180, hsa-miR-3180-3p, hsa-miR-3184-5p, hsa-miR-3185, hsa-miR-3187-3p, hsa-miR-3187-5p, hsa-miR-3192-3p, hsa-miR-3192-5p, hsa-miR-3196, hsa-miR-32-5p, hsa-miR-320a-3p, hsa-miR-329-3p, hsa-miR-331-3p, hsa-miR-335-5p, hsa-miR-337-3p, hsa-miR-339-3p, hsa-miR-33a-5p, hsa-miR-345-3p, hsa-miR-34a-3p, hsa-miR-34a-5p, hsa-miR-34b-5p, hsa-miR-34c-3p, hsa-miR-3606-3p,
hsa-miR-3609, hsa-miR-3613-3p, hsa-miR-3619-5p, hsa-miR-362-3p, hsa-miR-3620-3p, hsa-miR-3622a-3p, hsa-miR-3622b-3p, hsa-miR-363-3p, hsa-miR-3646, hsa-miR-3652, hsa-miR-3655, hsa-miR-3662, hsa-miR-3664-3p, hsa-miR-3664-5p, hsa-miR-3665, hsa-miR-3666, hsa-miR-3667-3p, hsa-miR-367-3p, hsa-miR-3674, hsa-miR-3682-3p, hsa-miR-3684, hsa-miR-3685, hsa-miR-3688-3p, hsa-miR-3688-5p, hsa-miR-3689a-3p,
hsa-miR-3689b-3p, hsa-miR-3689c, hsa-miR-3691-5p, hsa-miR-370-3p, hsa-miR-372-5p, hsa-miR-374a-5p, hsa-miR-374c-3p, hsa-miR-375-3p, hsa-miR-376b-5p, hsa-miR-376c-5p, hsa-miR-378a-5p, hsa-miR-379-3p, hsa-miR-381-3p, hsa-miR-381-5p, hsa-miR-3916, hsa-miR-3919, hsa-miR-3920, hsa-miR-3924, hsa-miR-3927-3p, hsa-miR-3928-5p, hsa-miR-3929, hsa-miR-3934-5p, hsa-miR-3941, hsa-miR-3973, hsa-miR-410-3p,
hsa-miR-411-3p, hsa-miR-423-5p, hsa-miR-424-3p, hsa-miR-424-5p, hsa-miR-425-3p, hsa-miR-4252, hsa-miR-4255, hsa-miR-4263, hsa-miR-4270, hsa-miR-4272, hsa-miR-4276, hsa-miR-4279, hsa-miR-4280, hsa-miR-4281, hsa-miR-4284, hsa-miR-4291, hsa-miR-4292, hsa-miR-4295, hsa-miR-4308, hsa-miR-4325, hsa-miR-4326, hsa-miR-4328, hsa-miR-4430, hsa-miR-4433a-3p, hsa-miR-4435,
hsa-miR-4436b-5p, hsa-miR-4441, hsa-miR-4447, hsa-miR-4452, hsa-miR-4453, hsa-miR-4454, hsa-miR-4463, hsa-miR-4467, hsa-miR-4469, hsa-miR-4471, hsa-miR-4472, hsa-miR-4474-3p, hsa-miR-4478, hsa-miR-448, hsa-miR-4480, hsa-miR-4485-5p, hsa-miR-4487, hsa-miR-4494, hsa-miR-4499, hsa-miR-449a, hsa-miR-4510, hsa-miR-4518, hsa-miR-452-5p, hsa-miR-4534, hsa-miR-4537,
hsa-miR-4538, hsa-miR-454-3p, hsa-miR-4540, hsa-miR-4635, hsa-miR-4638-5p, hsa-miR-4639-5p, hsa-miR-4643, hsa-miR-4649-3p, hsa-miR-4650-3p, hsa-miR-4653-3p, hsa-miR-4654, hsa-miR-4659a-3p, hsa-miR-4659b-3p, hsa-miR-4667-3p, hsa-miR-4668-3p, hsa-miR-4671-5p, hsa-miR-4676-3p, hsa-miR-4680-5p, hsa-miR-4683, hsa-miR-4684-5p, hsa-miR-4685-5p, hsa-miR-4686, hsa-miR-4690-3p, hsa-miR-4693-5p, hsa-miR-4694-3p,
hsa-miR-4695-3p, hsa-miR-4695-5p, hsa-miR-4699-3p, hsa-miR-4701-5p, hsa-miR-4704-3p, hsa-miR-4710, hsa-miR-4715-5p, hsa-miR-4722-5p, hsa-miR-4724-5p, hsa-miR-4726-3p, hsa-miR-4728-5p, hsa-miR-4729, hsa-miR-4731-5p, hsa-miR-4733-5p, hsa-miR-4738-5p, hsa-miR-4739, hsa-miR-4742-3p, hsa-miR-4749-3p, hsa-miR-4752, hsa-miR-4753-3p, hsa-miR-4756-5p, hsa-miR-4761-5p, hsa-miR-4762-3p, hsa-miR-4763-3p, hsa-miR-4765,
hsa-miR-4766-3p, hsa-miR-4768-3p, hsa-miR-4768-5p, hsa-miR-4769-5p, hsa-miR-4772-3p, hsa-miR-4773, hsa-miR-4776-3p, hsa-miR-4778-3p, hsa-miR-4779, hsa-miR-4784, hsa-miR-4789-5p, hsa-miR-4793-3p, hsa-miR-4795-5p, hsa-miR-4796-3p, hsa-miR-4797-5p, hsa-miR-483-3p, hsa-miR-485-5p, hsa-miR-490-3p, hsa-miR-490-5p, hsa-miR-491-5p, hsa-miR-494-3p, hsa-miR-495-3p, hsa-miR-497-5p, hsa-miR-5002-3p, hsa-miR-5009-3p,
hsa-miR-5010-3p, hsa-miR-5011-5p, hsa-miR-504-3p, hsa-miR-505-5p, hsa-miR-506-3p, hsa-miR-506-5p, hsa-miR-507, hsa-miR-508-5p, hsa-miR-5087, hsa-miR-5089-5p, hsa-miR-509-3p, hsa-miR-5092, hsa-miR-5093, hsa-miR-510-5p, hsa-miR-511-3p, hsa-miR-512-5p, hsa-miR-513a-3p, hsa-miR-513a-5p, hsa-miR-513b-5p, hsa-miR-513c-3p, hsa-miR-5186, hsa-miR-5187-3p, hsa-miR-5189-5p, hsa-miR-519d-3p, hsa-miR-520a-5p,
hsa-miR-520g-3p, hsa-miR-520h, hsa-miR-524-5p, hsa-miR-525-5p, hsa-miR-526b-3p, hsa-miR-532-3p, hsa-miR-544b, hsa-miR-545-3p, hsa-miR-548a-3p, hsa-miR-548a-5p, hsa-miR-548ab, hsa-miR-548ac, hsa-miR-548ad-5p, hsa-miR-548ae-3p, hsa-miR-548ae-5p, hsa-miR-548ah-3p, hsa-miR-548ah-5p, hsa-miR-548aj-3p, hsa-miR-548aj-5p, hsa-miR-548ak, hsa-miR-548am-3p, hsa-miR-548am-5p, hsa-miR-548ap-5p, hsa-miR-548aq-3p, hsa-miR-548aq-5p,
hsa-miR-548ar-3p, hsa-miR-548ar-5p, hsa-miR-548as-5p, hsa-miR-548au-5p, hsa-miR-548av-5p, hsa-miR-548aw, hsa-miR-548ay-5p, hsa-miR-548az-3p, hsa-miR-548az-5p, hsa-miR-548b-5p, hsa-miR-548bb-3p, hsa-miR-548bb-5p, hsa-miR-548c-3p, hsa-miR-548c-5p, hsa-miR-548d-3p, hsa-miR-548d-5p, hsa-miR-548e-3p, hsa-miR-548f-3p, hsa-miR-548f-5p, hsa-miR-548g-5p, hsa-miR-548h-3p, hsa-miR-548h-5p, hsa-miR-548i, hsa-miR-548j-3p, hsa-miR-548j-5p,
hsa-miR-548k, hsa-miR-548l, hsa-miR-548n, hsa-miR-548o-5p, hsa-miR-548p, hsa-miR-548s, hsa-miR-548t-5p, hsa-miR-548w, hsa-miR-548x-3p, hsa-miR-548x-5p, hsa-miR-548y, hsa-miR-548z, hsa-miR-552-5p, hsa-miR-555, hsa-miR-557, hsa-miR-558, hsa-miR-5580-3p, hsa-miR-5582-3p, hsa-miR-5584-3p, hsa-miR-5585-3p, hsa-miR-5586-3p, hsa-miR-5586-5p, hsa-miR-559, hsa-miR-561-3p, hsa-miR-567,
hsa-miR-5683, hsa-miR-5684, hsa-miR-5685, hsa-miR-5688, hsa-miR-5690, hsa-miR-5692a, hsa-miR-5698, hsa-miR-5701, hsa-miR-571, hsa-miR-576-5p, hsa-miR-582-5p, hsa-miR-588, hsa-miR-590-5p, hsa-miR-603, hsa-miR-605-5p, hsa-miR-607, hsa-miR-6073, hsa-miR-6077, hsa-miR-6078, hsa-miR-6079, hsa-miR-6081, hsa-miR-6083, hsa-miR-612, hsa-miR-6127, hsa-miR-6129,
hsa-miR-6130, hsa-miR-6132, hsa-miR-6133, hsa-miR-615-3p, hsa-miR-6165, hsa-miR-624-3p, hsa-miR-627-3p, hsa-miR-630, hsa-miR-642a-5p, hsa-miR-645, hsa-miR-649, hsa-miR-6499-3p, hsa-miR-6504-3p, hsa-miR-6505-3p, hsa-miR-6512-3p, hsa-miR-6512-5p, hsa-miR-6514-3p, hsa-miR-6514-5p, hsa-miR-6515-3p, hsa-miR-656-5p, hsa-miR-659-3p, hsa-miR-659-5p, hsa-miR-660-3p, hsa-miR-665, hsa-miR-668-5p,
hsa-miR-671-5p, hsa-miR-6715a-3p, hsa-miR-6716-5p, hsa-miR-6720-5p, hsa-miR-6722-3p, hsa-miR-6741-3p, hsa-miR-6742-3p, hsa-miR-6742-5p, hsa-miR-6749-3p, hsa-miR-6750-5p, hsa-miR-6754-5p, hsa-miR-6758-3p, hsa-miR-6763-5p, hsa-miR-6764-5p, hsa-miR-6771-5p, hsa-miR-6779-5p, hsa-miR-6780a-5p, hsa-miR-6783-3p, hsa-miR-6783-5p, hsa-miR-6784-5p, hsa-miR-6785-5p, hsa-miR-6786-5p, hsa-miR-6787-3p, hsa-miR-6788-5p, hsa-miR-6790-3p,
hsa-miR-6791-5p, hsa-miR-6796-5p, hsa-miR-6797-5p, hsa-miR-6799-5p, hsa-miR-6806-3p, hsa-miR-6807-3p, hsa-miR-6808-5p, hsa-miR-6809-3p, hsa-miR-6811-3p, hsa-miR-6813-3p, hsa-miR-6815-3p, hsa-miR-6816-5p, hsa-miR-6817-3p, hsa-miR-6818-3p, hsa-miR-6821-3p, hsa-miR-6822-5p, hsa-miR-6825-5p, hsa-miR-6828-3p, hsa-miR-6831-5p, hsa-miR-6833-3p, hsa-miR-6833-5p, hsa-miR-6834-5p, hsa-miR-6836-5p, hsa-miR-6837-5p, hsa-miR-6838-5p,
hsa-miR-6840-3p, hsa-miR-6843-3p, hsa-miR-6844, hsa-miR-6848-3p, hsa-miR-6849-3p, hsa-miR-6852-5p, hsa-miR-6859-5p, hsa-miR-6860, hsa-miR-6861-5p, hsa-miR-6867-5p, hsa-miR-6868-5p, hsa-miR-6869-5p, hsa-miR-6873-3p, hsa-miR-6875-3p, hsa-miR-6875-5p, hsa-miR-6880-3p, hsa-miR-6883-5p, hsa-miR-6884-5p, hsa-miR-6888-5p, hsa-miR-6890-3p, hsa-miR-6892-3p, hsa-miR-6893-3p, hsa-miR-6893-5p, hsa-miR-6894-3p, hsa-miR-7-5p,
hsa-miR-7106-5p, hsa-miR-7108-3p, hsa-miR-7108-5p, hsa-miR-7110-3p, hsa-miR-7113-5p, hsa-miR-7152-3p, hsa-miR-7158-3p, hsa-miR-7160-5p, hsa-miR-744-5p, hsa-miR-759, hsa-miR-761, hsa-miR-764, hsa-miR-765, hsa-miR-766-3p, hsa-miR-766-5p, hsa-miR-767-3p, hsa-miR-769-3p, hsa-miR-7702, hsa-miR-7703, hsa-miR-7849-3p, hsa-miR-7977, hsa-miR-8054, hsa-miR-8056, hsa-miR-8059, hsa-miR-8062,
hsa-miR-8064, hsa-miR-8073, hsa-miR-8082, hsa-miR-8485, hsa-miR-873-3p, hsa-miR-875-5p, hsa-miR-877-3p, hsa-miR-877-5p, hsa-miR-885-3p, hsa-miR-885-5p, hsa-miR-887-3p, hsa-miR-887-5p, hsa-miR-891a-3p, hsa-miR-892c-3p, hsa-miR-9-3p, hsa-miR-9-5p, hsa-miR-922, hsa-miR-92a-3p, hsa-miR-92b-3p, hsa-miR-93-3p, hsa-miR-93-5p, hsa-miR-939-3p, hsa-miR-939-5p, hsa-miR-940, hsa-miR-941,
hsa-miR-942-5p, hsa-miR-944, hsa-miR-98-3p
